Organism: Pseudomonas aeruginosa PAO1
Source: Gene Ontology annotations
Aspect: biological process
Evidence codes: IEA electronic annotation

Genes annotated directly (2):
- narK2: involved in, IEA
- nasA (nitrate transporter): involved in, IEA

GO term: nitrite transport
The directed movement of nitrite into, out of or within a cell, or between cells, by means of some agent such as a transporter or pore.
Identifier: GO:0015707
Parent terms: is a inorganic anion transport; is a nitrogen compound transport
